WM2664_SKIN
Homo sapiens, Harmonizome dataset CCLE Cell Line Proteomics

Melanoma cell line (Cancer Cell Line Encyclopedia)

Link: https://depmap.org/portal/cell_line/WM2664_SKIN
Set type: cell line
Association: gene-cell line associations by differential expression of genes across cell lines
Measurement: protein expression by mass spectrometry

Genes (321):
CTNNAL1, DNMT1, NID2, KIAA0930, ST14, S100A14, CA12, RXRA, KAT6B, CDPF1, PURG, PMM1, ITPKA, SAMD1, SFI1, KLHL22, HACD3, LYRM2, CDC42BPG, CYB5R4, HDAC5, CELF2, GFER, ULBP2, ARID3B,
SEMA3B, EARS2, GNB1, GOLGA7B, TXN2, TTC17, TCL1A, EPS8L2, RBPMS2, EYA3, NIP7, TMEM245, ELP4, THBS2, ERCC5, TCF3, CNTLN, LENG8, CLGN, ZFAND1, CMTM6, ALDH5A1, STRN3, TNIP1, YIPF5,
ADSS2, GGA2, MYBBP1A, DLG5, IRS1, MRPS16, PSMB5, RDH10, ATF6, ANAPC1, B3GAT3, NSUN5, SERPINH1, FZD7, CSPP1, MAGEC1, TTC19, HNRNPU, NIBAN2, TRERF1, MRPL40, FRMPD3, SLC25A13, MPST, IQGAP1,
GNS, SRF, RANBP9, PLS1, VSNL1, VCL, GTF2E1, POSTN, KIF3B, LRP1B, NAB1, CST7, BAZ2B, PTPN18, BCL9, ARL14EP, PTDSS1, ZC3HAV1, ATAD3B, RTF1, DIS3L, AFF1, SORD, SAFB2, RAD54B,
DPM3, TOP3A, LDHA, MTRF1L, KRT10, TYW1, ARHGEF2, RASSF1, MED27, LIMCH1, SYNPO, CA13, COX18, GPI, HYOU1, MAPK9, GPAM, DDX23, CDR2L, HPS6, TMPO, SMC4, CXADR, AP5Z1, SOD1,
TSR2, PHYKPL, ZNF644, CYBC1, DERL1, ETHE1, GEMIN6, ZNF593, CAMK2G, TMOD2, KHDC4, TAOK2, RBCK1, DDX51, BRI3, EIF4B, FUBP1, MXRA8, SNX9, CXXC1, NSUN4, BORCS8, MAPK1, PREPL, TTC7A,
SUPT20H, MTCL2, NDUFB9, FIS1, CRACDL, SLC39A10, RPS6KC1, RO60, KLC3, NDUFC1, SLC16A2, ORAI1, TFPI, IKBIP, ACTN4, NCBP3, BRCA2, LMNB2, MCCC2, LAGE3, EIF5A2, RFX2, HSP90AB1, UBTF, SLC31A1,
RIOX2, SATB1, COPG1, IBTK, NADK, ACOT8, NUP153, ENDOG, CCN2, E2F4, TUBB4B, NECTIN3, TMEM45B, IMPDH2, CYFIP2, EXOC7, MYSM1, PCNT, CAV2, RPN2, PRUNE2, KDM5D, SLC12A2, NDUFAF5, DFFA,
PUS3, STX4, EIF2AK2, SYNGR2, ATG4A, MIA2, IFIT2, SFMBT1, DDX49, TAPBP, SCPEP1, RSBN1L, KCMF1, BCKDK, TADA2B, ACTR5, CEP170, TRA2A, RNF169, ATE1, HECTD4, SRP72, ATAD2B, NFE2L2, NADK2,
ZHX3, PIH1D1, SYNCRIP, BUD13, TMEM248, SNX33, WIZ, NECTIN2, CDKN2C, AKR1A1, ACAD10, XPO5, LTF, KIF11, ING4, ELAC2, IMMP1L, ZFP91, RFC1, RHOG, PCGF1, CTAGE15, HBG1, UBXN4, GOT2,
SYTL4, TXLNA, RBM12, LIMA1, DNAJC25, UBTD2, SPINT1, LEPROT, MBOAT1, CORO1B, RTF2, ARFGEF3, LRRC8A, NOCT, PDCD6, NCKAP1L, PPIF, RIDA, DNM2, BNIP3L, PTPRF, PPCDC, POLR3D, COA3, STK35,
KLHL7, SMARCC2, SH3BP5L, SARS1, VASP, MRPL14, MED21, ITGA6, UIMC1, ABCE1, F8A1, SVIL, RMP64, MAGEC2, MRTFB, RPP14, KBTBD7, RCCD1, REXO4, DAD1, AHCYL1, VPS4B, EP400, GAN, SLC38A2,
CLK3, POP4, GINS3, CACUL1, FAM32A, MRPL10, ABLIM1, COG4, MAP4K4, ASH2L, TXNL4B, EIF4G2, SCAF4, SDC1, DDX20, DDX3X, CALCOCO2, POLDIP2, APH1A, TMT1B, RAB11FIP1
